Phenotype: antennal lobe glomerulus VL2p
Species: Drosophila melanogaster
Database: FlyBase phenotype annotations (phenotypic class, or the anatomical structure affected)
Description: VL2 glomerulus at the ventroposterior edge of VL2a, dorsolateral to VL1.
Identifier: FBbt:00007107
Synonyms: antennal lobe glomerulus VL2 posterior compartment; VL2p
Parent terms: is a antennal lobe glomerulus VL2; is a adult olfactory antennal lobe glomerulus

Genes whose perturbation gives this phenotype (1):
- nub (nubbin): nub<2> PMID:17220884
